# DAOY CENTRAL NERVOUS SYSTEM TenPx38

Organism: Homo sapiens
Source: Enrichr library CCLE Proteomics 2020
Set type: proteins with high abundance in a cell line or tissue by mass spectrometry
Resource: https://portals.broadinstitute.org/ccle

Genes (462):
ITGA11, GTF2IRD1, SCFD1, AGPAT2, SNX33, CGB2, KRABD3, PTGFRN, BAIAP2L2, FOXD2, MTA1, COL6A3, KSR1, SLIT3, PPIL4, EAPP, MYO3A, CAV1, COL1A1, ABHD16A, CT47A1, PRR15L, MAGEB2, ZNF655, HDAC3,
IL4I1, FLNC, TP53, GATA4, SMC5, PAXBP1, ZNF423, SUMF2, NCBP2, TAF1, INTS6L, FAAP100, NELFB, DEPDC1B, TCP11L2, TTC14, LLGL1, ILF2, TAF1C, OBSCN, MCM3AP, SH3RF2, TNC, SMIM7, DAB1,
EPHB2, GLI3, COL5A2, NOP2, BRMS1L, CCNB3, PCDHB2, RUNX1T1, MATR3, SNX7, TRIM56, RFLNB, RLF, FLNB, COL1A2, SAMD11, DDX4, NOL9, ULBP3, BPTF, ZBTB25, SMC6, SURF4, NPLOC4, AURKAIP1,
CFI, CDC73, MACO1, ZNF808, TMEM209, BAP1, FUNDC1, UBTF, CADM3, LARP6, IGFBPL1, CDC5L, MRE11, OTX2, PPP1CB, ZNF711, NUP155, USE1, RPP38, ORC3, MCRS1, MEOX2, JAM2, LMAN2, ALG9,
PCNT, AASS, PNMA1, SCG3, SF3B1, EMILIN1, ANO2, AARS2, RGPD5, UBXN2A, JADE3, HOMEZ, GAS1, MCTP1, PPP1R3F, RAB23, CPVL, PDLIM4, PIK3R4, SMARCB1, PDPR, FAM185A, RCN3, SIPA1L2, COL6A2,
ZFC3H1, USP28, EFCAB14, FARP1, HCFC2, MOCS1, LANCL2, EPHA7, PALS2, SEC22B, ULBP2, TMEFF1, PHF2, SETX, TPM2, DENND2B, MIA, ADGRL3, LSAMP, BAZ1B, NACC2, TOPBP1, MAGEC1, OLFM2, COL4A2,
OGFOD3, KDM5A, DCLK2, CDKAL1, UTP11, IGSF1, CAVIN1, CDH11, PIEZO2, B4GALT7, NUP133, TMEM147, LMNA, TRIM41, CDYL, ZMYM4, TPST1, PCDHB13, NNMT, MTERF4, FAF2, RINT1, ANKRD35, MBTPS1, MED24,
IFT140, CCDC71, AGO1, MED13, RECQL5, PDLIM3, VIRMA, FN1, TMEM214, ZNF273, ARL10, BNIP1, COL5A1, MAN1A2, IGF2R, PTPRCAP, ZNF579, APOL2, SPECC1L, CD96, ENPP4, NRAS, CD33, STX18, AGPAT1,
ZBTB1, SIX2, SIN3B, PLOD3, ERCC4, LRIG3, SBSPON, DDX46, DNAH6, TENM3, ELOVL2, SCO1, CPSF2, AAR2, CAPN13, TMEM109, HHIP, TCTN2, KMT2A, CTHRC1, DMAC2L, LTBP1, SF3A3, SPANXA1, TMEM222,
PURB, ANAPC5, TAOK1, BRD1, ATP2B4, P4HA2, DEK, SPRYD4, ZSCAN26, BCL7B, ANAPC1, ARID1B, ZNF638, GNG12, VWF, NELL2, PPWD1, ZNF451, CLCC1, ZNF362, PPIC, MACROH2A2, KRCC1, TBL2, RPP25L,
BOC, PBRM1, PELP1, PRKAR2A, ZKSCAN8, ZMYM1, ZNF268, EFNB3, SPANXB1, ACTN1, PHLDB2, CRTAC1, SRCAP, ATXN7L2, TADA2A, RER1, ACTR5, CLSTN3, RMP64, MXRA5, TPM1, SUOX, SNX4, PRDM15, FILIP1L,
PPIL2, DTX3L, WDR5, EMC4, FAM120B, TOGARAM1, MED17, RNF170, CTSZ, HNRNPLL, RTRAF, PRPF38A, LOXL1, MPPED2, C19orf12, SRBD1, FCHO2, RBM23, ST7, SYNGAP1, PAX9, MAGEA12, SLC30A7, ITGB5, MSL3,
PCDHGA11, DCUN1D3, RFLNA, FOXD3, IL13RA2, HAPLN1, RPP40, UBXN4, EXD2, NCF2, MUC17, PISD, NTM, SLC38A10, PIK3R3, COL4A6, RAD50, PTN, NMNAT1, BCAP29, FKBP8, LRCH2, DAPK3, IMP4, SARS2,
H3C15, INPP5K, MYH7B, AMPH, CACTIN, NUP214, MCUR1, SMARCA2, MFAP2, ARG2, EXOSC10, HOXC13, PHF19, ZBTB5, MTF2, NBN, SGCB, ZNF358, SMARCD1, SEC63, SECISBP2L, VCP, MRC2, CDK5RAP2, CLIC6,
ARHGEF40, NRDE2, VANGL1, PARN, HLA-A, PDLIM7, YIPF5, GGT7, STX17, SLC4A10, PSRC1, LRWD1, TBX18, GOLGA1, NIFK, SULF1, TMEM38B, PBX1, NXN, ZBTB12, RPP30, LTBP2, EGFL7, TSPO, YEATS2,
OSBPL7, HLA-C, PSMA3, SUDS3, MTA3, EZHIP, TMEM237, PTGES2, H6PD, CADM1, SNRPD3, PCDHA13, NUMA1, WRN, TMOD1, MOV10, HAND2, ARHGEF17, RRAGD, NOTCH2, KANSL1L, NEK2, ZMYND19, SPANXC, DLD,
FAM199X, TMEM161A, DXO, OXA1L, RRBP1, ZNF521, DMAC2, WDR18, ACTA2, GPX8, SEMA6A, RANBP2, TTF1, EFEMP1, UHRF2, NKX2-2, LIG3, DCBLD2, MAGEB1, STT3A, FKBP15, AFF4, AHCTF1, BGN, ZNF618,
TNXB, CGAS, COL4A1, SSR3, TLE2, TM9SF1, VCAM1, TGFBI, BRD3, ATXN1, COL6A1, SFSWAP, ARID4A, ZNF536, TFIP11, SIN3A, MSRB3, SIRT6, ZRANB3, DIABLO, UNC13C, SMARCD3, PCOLCE, PAGE5, PRKACB,
NR3C1, FSIP2, DPY19L1, BCLAF1, SETD1B, SLFN5, COMMD2, CDH13, TMEM242, GAGE3, VKORC1L1, NUP88
